GO term: phosphatidylinositol-3,4,5-trisphosphate binding
Species: Macaca mulatta
Database: Gene Ontology annotations
Description: Binding to phosphatidylinositol-3,4,5-trisphosphate, a derivative of phosphatidylinositol in which the inositol ring is phosphorylated at the 3', 4' and 5' positions.
Identifier: GO:0005547
Synonyms: PIP3 binding
Parent terms: is a anion binding; is a phosphatidylinositol phosphate binding
Aspect: molecular function
Evidence codes: IBA biological aspect of ancestor; IEA electronic annotation; ISS sequence or structural similarity

Genes annotated directly (5):
- ADAP1 (ArfGAP with dual PH domains 1): enables, IBA
- ARAP2 (ArfGAP with RhoGAP domain, ankyrin repeat and PH domain 2): enables, IEA; IBA
- FUNDC2 (FUN14 domain containing 2): enables, ISS
- MYO10 (myosin X): enables, IBA
- MYO1B (myosin IB): enables, ISS

Genes annotated directly: enables, IEA (25):
AKT1, ARHGAP9, BTK, COMMD1, CYTH3, DAPP1, DNM1, FCHSD2, FERMT2, GBF1, HIP1R, IQGAP1, IQGAP2, JPH2, MAPKAP1, MYO1G, OGT, PHLDA3, PIRT, PLA2G4E, PLEKHB2, RACGAP1, RAG2, RS1, ZFYVE16

Genes annotated directly: enables, IBA; IEA (4):
- ARAP1 (ArfGAP with RhoGAP domain, ankyrin repeat and PH domain 1)
- ARAP3 (ArfGAP with RhoGAP domain, ankyrin repeat and PH domain 3)
- ADAP2 (ArfGAP with dual PH domains 2)
- ZFYVE1 (zinc finger FYVE-type containing 1)
